Organism: Escherichia coli K-12
Source: Gene Ontology annotations
Aspect: molecular function
Evidence codes: EXP inferred from experiment; IEA electronic annotation

Genes annotated directly (3):
- garL: enables, IEA
- yagE: enables, EXP PMID:21294156; IEA
- yfaU: enables, IEA

GO term: 2-dehydro-3-deoxy-D-gluconate aldolase activity
Catalysis of the reaction: 2-dehydro-3-deoxy-D-gluconate = pyruvate + D-glyceraldehyde.
Identifier: GO:0061677
Synonyms: 2-keto-3-deoxygluconate aldolase activity; KDG aldolase activity
Parent terms: is a aldehyde-lyase activity
